Organism: Bos taurus
Source: Gene Ontology annotations
Aspect: molecular function
Evidence codes: IBA biological aspect of ancestor; IEA electronic annotation; ISS sequence or structural similarity

Genes annotated directly (3):
- DYNC1LI1: enables, IEA
- DYNC2LI1: enables, ISS; IBA
- DYNC2I1: enables, IEA

Genes annotated directly: enables, IBA (6):
DNAI1, DYNC2I2, DNAI2, DNAL1, DYNC1I2, DYNC1I1

GO term: dynein heavy chain binding
Binding to a heavy chain of the dynein complex.
Identifier: GO:0045504
Parent terms: is a protein binding
